Relations of Homo sapiens PDE6C in curated interaction databases, through Pathway Commons

PDE6C interacts with CDC42 (BioGRID) [PMID 31478661]; UBQLN2 (BioGRID) [PMID 33277362].